Organism: Homo sapiens
Source: miEAA, NPInter precursor

microRNAs (1):
- hsa-mir-421

microRNA set: RP11-359E10.1
